Gene set: hsd17b8
Organism: Homo sapiens
Source: Harmonizome dataset GeneRIF Biological Term Annotations
Set type: biological term
Association: gene-biological term associations from literature-supported statements describing functions of genes
Measurement: association by literature curation
hydroxysteroid (17-beta) dehydrogenase 8. In mice, the Ke6 protein is a 17-beta-hydroxysteroid dehydrogenase that can regulate the concentration of biologically active estrogens and androgens. It is preferentially an oxidative enzyme and inactivates estradiol, testosterone, and dihydrotestosterone. However, the enzyme has some reductive activity and can synthesize estradiol from estrone. The protein encoded by this gene is similar to Ke6 and is a member of the short-chain dehydrogenase superfamily. An alternatively spliced transcript of this gene has been detected, but the full-length nature of this variant has not been determined. [provided by RefSeq, Jul 2008] (NCBI Entrez Gene Database, 7923)

Genes (3):
CEBPB ESR1 HSD17B8
